# mmu-miR-652

Organism: Mus musculus
Source: Enrichr library TargetScan microRNA 2017
Set type: predicted targets of a microRNA
Resource: http://www.targetscan.org/

Genes (315):
Aak1, Abat, Abhd2, Abhd8, Abi2, Abt1, Accs, Acvr2b, Adam22, Adgra2, Adgrb1, Adra1d, Afap1, Angpt2, Ankrd28, Ankrd34b, Ano6, Antxr2, Ap2a2, Apcdd1, Arhgap39, Arl10, Asph, Atp10d, Atp7a,
Atxn1, Atxn7l1, Auh, B3gat1, Bad, Bcl2l13, Bcl6, Bnc2, Brip1, Btg1, C11ORF68, C18ORF54, C1galt1, C22ORF46, Cadm2, Caln1, Capzb, Cbx2, Ccdc124, Cdc42bpb, Cdh6, Celsr1, Cenpa, Cenpf, Clvs1,
Cnnm4, Cnot6l, Col19a1, Col23a1, Col4a4, Colq, Commd9, Cpeb1, Crtc1, Cspg4, Cul5, Cux1, Cxcl12, CYP21A2, Cyp2s1, Ddx6, Dennd4a, Dhcr24, Dhtkd1, Dido1, Dlx4, Dnaja3, Dnajc10, Dpysl3, Edem1,
Ednrb, Eea1, Efnb3, Eno2, Eps8, Erlin1, Esrrg, Fam13b, Fbxo4, Fgd6, Fhip2a, Fkrp, Fndc7, Foxj2, Foxn4, Frem2, Frs2, Fstl1, Fut9, G2e3, Gabrb3, Gabrp, Gfra1, Ggcx, Gins4,
Golph3, Gpa33, Gper1, Gpr153, Gpr155, Gprc5b, Grk3, Gstm4, Hdhd2, Hey2, Higd2a, Hoxd3, Hps1, Hs6st1, Hs6st3, Hspb7, Igf2, Ikbip, Il17rd, Il6st, Ildr1, Inpp5d, Iqce, Isl1, Itpa,
Jag1, Jmy, Jpt1, Kcna1, Kcnj10, Kcns1, Kctd2, KIAA1211, KIAA1211L, Klf15, Klhdc10, Klhl15, Klhl4, Lamtor2, Lgi2, Lingo1, Lrat, Lrrc8b, Lynx1, Man1a2, Marchf6, Marveld1, Mcur1, Megf9, Mgat5b,
Mkrn1, Mlh3, Mllt11, Mmd, Mob1b, Mon2, Mpeg1, Mpzl3, Mtap, Mtch1, Myo5b, Mypn, Nckap5, Ncmap, Ndst3, Neurl4, Nfasc, Nfs1, Nisch, NOTCH2NL, Nptn, Npvf, Tec, Nsl1, Olfm1,
Olig2, Olig3, Otud6a, P2rx6, P4hb, Patz1, Pclaf, Pcsk2, Pctp, Pde4a, Pde4d, Pdik1l, Pgm3, Phactr3, Pip4k2b, Pkp4, Pla2g6, Plag1, Pld2, Plekhm2, Pmpcb, Ppp1r1a, Prdm8, Prkar1a, Pkd2,
Psme4, Ptchd4, Ptgr3, Rab31, Rab35, Rab3a, Rabgef1, Rap2a, Rbm33, Rgs7bp, Rhou, Rhov, Ric1, Rimkla, Riox2, Rlim, Rorc, Rtl5, Runx1, Rxfp3, Sap30l, Scamp4, Scn4a, Scrg1, Senp5,
Sertad2, Set, Sh3glb1, Shisa7, Slc11a2, Slc25a15, Slc25a36, Slc34a2, Slc38a12, Smad5, Snapin, Snw1, Snx24, Spsb1, Spty2d1, Srrm4, Stag3, Stk35, Stx7, Sun1, Syk, Synpo2, Syt6, Tbx2, Tbx4,
Tcf12, Tcf4, Tecpr2, Tent5b, Tfap2b, Tfdp1, Tfr2, Tgfb2, Tgfb3, Thap6, Tiprl, Tle3, Tlk2, Tmcc3, Tmed7, Tmem135, Tmem18, Tmem54, Tnrc6a, Tns3, Tomm34, Lcp1, Traf3, Trerf1, Trim2,
Trp53inp1, Ttll5, Ube2f, Ube2i, Ubfd1, Ubl3, Uhrf1, Usp15, Usp2, Usp28, Vdr, Vegfd, Vps13c, Wasf3, Wdr3, Wdr7, Wdr76, Wdr93, Wdtc1, Wee1, Wipf3, Wnt5b, Wnt8b, Wwtr1, Xpot,
Xylt2, Zbtb40, Zbtb5, Zbtb7a, Zbtb7b, Zcchc14, Zdhhc17, Zdhhc3, Zfand3, Zfp365, Zfp385c, Zmpste24, ZNF169, ZNF226, ZNF853
